blood protein disease
Rattus norvegicus, Alliance of Genome Resources disease annotations

Hematologic diseases caused by structural or functional defects of BLOOD PROTEINS.

Identifier: DOID:620
Synonyms: blood protein disorder; blood protein disorders
Parent terms: is a hematopoietic system disease
Child terms with annotated genes: sickle cell disease (47); dysgammaglobulinemia (20); protein S deficiency (2); agammaglobulinemia (42); antithrombin III deficiency (1); protein C deficiency (2); Hypoproteinemia (1); Paraproteinemias (120); Hypergammaglobulinemia (11)
Evidence codes: IAGP association of genotype and phenotype; IDA direct assay; IEA electronic annotation; IEP expression pattern

Associated genes (11):
- Kng1 (kininogen 1): implicated, IAGP PMID:11208766
- Reg1a (regenerating family member 1 alpha): marker via orthology, IEA based on REG1A (Hsa)
- Gh1 (growth hormone 1): implicated via orthology, IEA based on GH1 (Hsa)
- B2m (beta-2 microglobulin): implicated via orthology, IEA based on B2M (Hsa)
- A2m (alpha-2-macroglobulin): marker, IEP PMID:9453001
- Lipc (lipase C, hepatic type): implicated, IAGP PMID:10844597
- Rps6kb1 (ribosomal protein S6 kinase B1): implicated, IDA PMID:16169275
- Il17f (interleukin 17F): implicated via orthology, IEA based on IL17F (Hsa)
- Hp (haptoglobin): implicated via orthology, IEA based on HP (Hsa)
- Alb (albumin): implicated via orthology, IEA based on ALB (Hsa) | implicated, IAGP PMID:1690892
- Apoa1 (apolipoprotein A1): implicated, IDA PMID:2123716

Further genes annotated to more specific terms (204):
Abcb1a, Abcb1b, Abcg2, Abcg3, Abcg3l2, Abcg3l4, Ace, Ackr1, Ada, Aicda, Alad, Apob, Apoe, Aptx, Bcl11a, Bcl2l10, Blnk, Btk, C3, Cbl, Cbx7, Ccn1, Ccnd1, Ccnd2, Ccnd3,
Cd19, Cd36, Cd40, Cd40lg, Cd46, Cd46l1, Cd79a, Cd79b, Cd81, Cd86, Cdkn2a, Cdkn2b, Cfb, Cfhr1, Chi3l1, Cr2, Crp, Ctla4, Cttn, Cxcl10, Cxcr4, Cyp1a1, Cyp2c24, Cyp2c55, Cyp2c6,
Cyp2c66, Cyp2d2, Cyp2d3, Cyp2d4, Cyp2d5, Dclre1c, Dis3, Dock8, Dsg2, Eng, Ephx1, Ercc1, Ercc2, Exosc2, F2, F3, Faslg, Fcgr2a, Fcgr2al1, Fcgr3a, Fgg, Flt3lg, Fto, Gch1, Gpx1,
Gpx3, Gstm1, Gstm2, Gstp1, Gstt1, H19, Hba-a1, Hba-a2, Hba-a3, Hbb-b1, Hbb-bt, Hbbl1, Hbe1, Hbe2, Hbg1, Hfe, Hk1, Hmbs, Hmox1, Hyou1, Icam1, Icos, Ifng, Ifnl3, Igf2r,
Ighe, Igll1, Ikbkg, Ikzf1, Il10, Il1a, Il1b, Il1rn, Il21, Il21r, Il4r, Il6, Il6r, Il6st, Irf2bp2, Irf4, Irf8, Kras, Lig4, Lrba, Lrrc8a, Maf, Mbl2, Mefv, Met,
Mir155, Mir17, Mir320a, Ms4a1, Mthfr, Mtr, Mtrr, Mvk, Myc, Myd88, Nefh, Nfkb1, Nfkb2, Nfkbia, Nono, Nos3, Notch2, Nox1, Nppb, Nqo1, Nras, Oas1a, Oas1b, Oas1d, Pecam1,
Pf4, Pgf, Pik3r1, Pml, Polr1g, Pon1, Pramef12, Pramex1, Prkcd, Proc, Pros1, Ranbp2, Rbp1, Robo1, RT1-B, RT1-Bb, Sec61a1, Sel1l, Serpinc1, Serpine1, Sh3kbp1, Slc39a7, Slc4a1, Sod2, Sparc,
Spi1, Spp1, Spta1, Stat3, Stat6, Tcf3, Tcn2, Tert, Tfpi, Tfrc, Tgfb1, Tnf, Tnfrsf10b, Tnfrsf11a, Tnfrsf13b, Tnfrsf13c, Tnfrsf17, Tp53, Tslp, Tyk2, Tyms, Ung, Vegfa, Xdh, Xpo5,
Xrcc3, Xrcc4, Xrcc5, Zfp341
